# petite (hydrogen peroxide)

Organism: Saccharomyces cerevisiae S288C
Source: Saccharomyces Genome Database phenotype annotations

Genes whose perturbation gives this phenotype (1):
- YPK9 (putative acid anhydride hydrolase): null, classical genetics, significant increase in the ratio of rho- petite cells compared to wt after oxidative stress due to  PMID:34524607

Parent terms: is a petite
